# cellular response to human chorionic gonadotropin stimulus

Organism: Rattus norvegicus
Source: Gene Ontology annotations
Aspect: biological process
Evidence codes: IEA electronic annotation; ISO sequence orthology

Any process that results in a change in state or activity of a cell (in terms of movement, secretion, enzyme production, gene expression, etc.) as a result of a human chorionic gonadotropin stimulus.

Genes annotated directly (2):
- Edn1 (endothelin 1): involved in, IEA; ISO
- Ednra (endothelin receptor type A): involved in, ISO

Identifier: GO:0044751
Synonyms: cellular response to human chorionic gonadotrophin stimulus
Parent terms: is a response to human chorionic gonadotropin; is a cellular response to gonadotropin stimulus
